Vasospasm, Intracranial
Homo sapiens, Harmonizome dataset CTD Gene-Disease Associations

Link: http://ctdbase.org/detail.go?type=disease&acc=MESH:D020301
Set type: disease
Association: gene-disease associations by manual literature curation
Measurement: association by literature curation

Genes (323):
S100B, S100A4, S100A6, PLAT, S100A1, MAPK3, MAPK1, TNF, BAX, CASP3, AGT, PRL, BCL2, SOD1, FOS, JUN, IL1B, NOS1, CALCA, BDNF, TGFB1, AKT1, CREB1, CYP1A2, CAT,
RELA, IL6, PRKCB, NFKB1, BCL2L1, POMC, EDN1, VEGFA, IGF1, TIMP1, SOD2, DUSP1, TH, TAC1, CXCL10, NFKBIA, TP53, EGR1, MAP2K1, INS, GSK3B, ABCB1, FGF2, NR3C1, MAPK8,
PTGS1, CYP1B1, PRKCD, NOS2, CYP3A4, CCL2, FN1, RGS4, CYP1A1, PRKCE, PENK, CCND1, NGF, PARP1, JUNB, CTNNB1, NPPA, EDNRB, IFNG, MYH7, ADRA1B, HMOX1, CXCL8, COL1A2, PPP2CA,
APP, DRD2, FOSB, F2, MAPK14, IL10, NR4A1, NR1I2, S100A9, GRIN1, MAOB, MMP1, HTR2A, NPPC, THBS1, ADRB1, NOS3, CASP8, CRH, ADRA2A, CDKN1A, NPY, TGFB2, SELE, F3,
LIF, ADORA2A, ADRA1D, SERPINE1, HIF1A, CASP1, GFAP, PTGS2, REN, GNAS, CYP2C9, ADRB2, HOMER1, COMT, CDK1, AVP, DDIT3, PRKCA, CASP9, EGFR, LEP, IL4, PKM, GDF15, ITGB1,
CASP7, ABCC3, ADM, CLU, FASLG, SLC6A3, KCNH2, ALDH1A1, CCND3, PLA2G2A, VCAM1, SLC18A2, BAK1, ADCY5, LPL, MAOA, GDNF, PPP1R1B, GSTM1, NCF1, CAMK2A, BID, GCLC, MAPK9, GAP43,
EGF, CCL3, CXCL9, ICAM1, FAS, IL1A, CYP2E1, INHA, ACE, RPS6KB1, CKB, CREM, PDE1B, ALDH2, DRD3, CAMK4, PPARA, ABCC1, CCL5, TRPV1, GRIN2B, PPARG, MTOR, OXT, MMP2,
CYP19A1, GRIA2, CYP2C8, MKI67, IGFBP5, SLC2A1, MAP1A, CREBBP, DBH, SULT1A1, G6PD, BAD, TNFAIP3, SPTAN1, VIM, S100A8, TFRC, EGR3, COL1A1, RAC1, ABCC2, TGFA, STAR, GH1, PER1,
GSTP1, PTPN12, CYCS, CDK4, COL18A1, ANXA1, TNFSF10, HSPA1A, ESR1, COL3A1, LHB, SLC2A4, ELK1, OPRM1, ABCC6, DRD1, EIF4EBP1, ACTA2, VDR, NTS, PRKCZ, STAT3, SOCS3, BDKRB2, NTF3,
SNCA, ADRB3, ADRA1A, FOSL2, GCLM, CTSB, CYP2D6, HMGCS1, GATA3, CDK2, SYN2, MMP9, CAV1, GNRH1, NCF2, TIMP2, MMP3, ENO2, ATP1B1, FOSL1, ACO2, RAPGEF4, HSF1, ACHE, GCG,
ERBB4, KLF4, GSK3A, SELENOP, CALM2, RAF1, GSR, FGF10, CITED2, ITPR1, CXCL2, SPP1, SLC22A1, DIO2, TNFRSF1A, BIRC5, TYR, PRKACA, ADORA3, NRG1, FSHB, CASP4, FLT1, SLC22A8, HMGCS2,
HSPA8, GRM1, RYR2, ABCB4, CFTR, TRGV9, TUBA4A, CD36, IL18, NQO2, MAP1B, MYC, HSPA5, CCKBR, CCNB1, GJA1, STAT1, EDNRA, LMCD1, XDH, JUND, CASP2, RB1, UBE2I, MCL1,
CEBPB, GABRA1, RGS2, SFTPB, GLUL, PPARGC1A, SLC8A1, HTR1A, PCNA, PTK2, BBC3, NR2F2, CYBA, CYBB, NR5A2, PPP1R12A, HSPB1, CCNG1, NPPB, ASNS, IER3, IL2, ALPK2
